GO term: serotonergic neuron axon guidance
Species: Sus scrofa
Database: Gene Ontology annotations
Description: The chemotaxis process that directs the migration of an axon growth cone of a serotonergic neuron to a specific target site in response to a combination of attractive and repulsive cues.
Identifier: GO:0036515
Synonyms: 5-HT axon guidance; serotonergic axon guidance
Parent terms: is a axon guidance
Child terms with annotated genes: chemoattraction of serotonergic neuron axon (1)
Aspect: biological process
Evidence codes: IEA electronic annotation

Genes annotated directly (2):
- VANGL2 (VANGL planar cell polarity protein 2): involved in, IEA
- FZD3 (frizzled class receptor 3): involved in, IEA

Further genes annotated to more specific terms (1):
WNT5A
